SYCE3 (Homo sapiens): relations recorded in curated interaction databases

SYCE3 interacts with ABCB10 (IntAct/BioGRID) [PMID 28514442, 33961781]; BLOC1S6 (IntAct/BioGRID) [PMID 25416956]; CAMSAP2 (IntAct/BioGRID) [PMID 28514442, 33961781]; CBFA2T2 (BioGRID) [PMID 33961781]; CBFA2T3 (BioGRID) [PMID 33961781]; CENPE (IntAct/BioGRID) [PMID 28514442, 33961781]; CENPH (IntAct/BioGRID) [PMID 28514442, 33961781]; CEP164 (IntAct/BioGRID) [PMID 28514442, 33961781]; CNTRL (IntAct/BioGRID) [PMID 28514442, 33961781]; COG6 (IntAct/BioGRID) [PMID 28514442, 33961781]; COPS2 (IntAct/BioGRID) [PMID 28514442, 33961781]; COPS4 (BioGRID) [PMID 33961781]; COPS6 (IntAct/BioGRID) [PMID 28514442, 33961781]; COPS7A (BioGRID) [PMID 33961781]; COPS7B (IntAct/BioGRID) [PMID 28514442, 33961781]; CUL2 (IntAct/BioGRID) [PMID 28514442, 33961781]; EXOC4 (BioGRID) [PMID 33961781]; FEM1B (IntAct/BioGRID) [PMID 28514442, 33961781]; GPKOW (BioGRID) [PMID 33961781]; HAUS1 (IntAct/BioGRID) [PMID 25416956, 31515488]; HAUS2 (IntAct/BioGRID) [PMID 28514442, 33961781]; HAUS3 (IntAct/BioGRID) [PMID 28514442, 33961781]; HAUS4 (IntAct/BioGRID) [PMID 28514442, 33961781]; HAUS5 (IntAct/BioGRID) [PMID 28514442, 33961781]; HAUS6 (BioGRID) [PMID 33961781].
SYCE3 interacts with HAUS8 (BioGRID) [PMID 33961781]; HBZ (IntAct/BioGRID) [PMID 28514442, 33961781]; HOMER1 (IntAct/BioGRID) [PMID 28514442, 33961781]; HOOK3 (IntAct/BioGRID) [PMID 28514442, 33961781]; HTT (IntAct) [PMID 32814053]; INPP1 (BioGRID) [PMID 24722188]; KIFC3 (IntAct/BioGRID) [PMID 28514442, 33961781]; KIZ (IntAct/BioGRID) [PMID 28514442, 33961781]; KLF11 (IntAct) [PMID 32814053]; KNSTRN (IntAct/BioGRID) [PMID 28514442, 33961781]; KRT79 (IntAct/BioGRID) [PMID 32296183]; LEO1 (BioGRID) [PMID 33961781]; MAP3K15 (IntAct/BioGRID) [PMID 28514442, 33961781]; NIN (IntAct/BioGRID) [PMID 28514442, 33961781]; NUP58 (IntAct) [PMID 32814053]; OCIAD1 (IntAct/BioGRID) [PMID 28514442, 33961781]; OMA1 (IntAct/BioGRID) [PMID 28514442, 33961781]; PEX11B (IntAct/BioGRID) [PMID 28514442, 33961781]; PKN1 (IntAct/BioGRID) [PMID 32296183]; PRDM6 (IntAct/BioGRID) [PMID 28514442, 33961781]; PRPS1 (IntAct) [PMID 32814053]; PSMA8 (BioGRID) [PMID 31437213]; RB1CC1 (IntAct/BioGRID) [PMID 28514442, 33961781]; RER1 (IntAct/BioGRID) [PMID 28514442, 33961781]; RUNX1T1 (IntAct/BioGRID) [PMID 28514442, 33961781].
SYCE3 interacts with SAPCD2 (BioGRID) [PMID 33961781]; SASS6 (IntAct/BioGRID) [PMID 28514442, 33961781]; SCLT1 (IntAct/BioGRID) [PMID 28514442, 33961781]; SGF29 (IntAct/BioGRID) [PMID 32296183]; SNAP29 (BioGRID) [PMID 33961781]; SPAG5 (IntAct/BioGRID) [PMID 28514442, 33961781]; TRIM24 (IntAct/BioGRID) [PMID 28514442, 33961781]; TRIM54 (IntAct/BioGRID) [PMID 31391242]; TRIM71 (IntAct/BioGRID) [PMID 28514442, 33961781]; UBB (IntAct/BioGRID) [PMID 28514442, 33961781]; VPS53 (IntAct/BioGRID) [PMID 28514442, 33961781]; WFS1 (IntAct) [PMID 32814053]; YIPF3 (IntAct/BioGRID) [PMID 28514442, 33961781]; ZWINT (IntAct/BioGRID) [PMID 28514442, 33961781].
SYCE3 is in a complex with SYCE1 (IntAct) [PMID 14681455, 27142324, 34373646]; SYCE2 (IntAct) [PMID 14681455, 27142324, 34373646]; SYCP1 (IntAct) [PMID 14681455, 27142324, 34373646]; SYCP2 (IntAct) [PMID 14681455, 27142324, 34373646]; SYCP3 (IntAct) [PMID 14681455, 27142324, 34373646]; TEX12 (IntAct) [PMID 14681455, 27142324, 34373646].